# TG(22:1(13Z)/14:1(9Z)/20:5(5Z,8Z,11Z,14Z,17Z))

Organism: Homo sapiens
Source: Harmonizome dataset HMDB Metabolites of Enzymes
Set type: metabolite
Association: protein-metabolite associations by manual literature curation
Measurement: association by literature curation

Genes (34):
APOC3, LIPF, PNLIPRP1, APOA1, APOB, LIPG, PLB1, LPL, CPT1B, LIPC, CPT1A, CPT2, MGLL, CES1, PNLIP, DGAT1, PNPLA3, MTTP, MOGAT3, SLC27A1, CETP, P4HB, LIPA, PNLIPRP2, MOGAT2,
CEL, APOA4, MOGAT1, CD36, DGAT2, APOA5, APOE, LIPE, PNPLA4

Link: http://www.hmdb.ca/metabolites/HMDB51540
